Gene list: rbx1
Organism: Homo sapiens
Source: Harmonizome dataset GeneRIF Biological Term Annotations
Set type: biological term
Association: gene-biological term associations from literature-supported statements describing functions of genes
Measurement: association by literature curation
ring-box 1, E3 ubiquitin protein ligase. This locus encodes a RING finger-like domain-containing protein. The encoded protein interacts with cullin proteins and likely plays a role in ubiquitination processes necessary for cell cycle progression. This protein may also affect protein turnover. Related pseudogenes exist on chromosomes 2 and 5.[provided by RefSeq, Sep 2010] (NCBI Entrez Gene Database, 9978)

Genes (16):
- MED8 (mediator complex subunit 8)
- SKP1 (S-phase kinase associated protein 1)
- CUL5 (cullin 5)
- BTRC (beta-transducin repeat containing E3 ubiquitin protein ligase)
- KEAP1 (kelch like ECH associated protein 1)
- USP15 (ubiquitin specific peptidase 15)
- CUL1 (cullin 1)
- CDT1 (chromatin licensing and DNA replication factor 1)
- ELOC (elongin C)
- RBX1 (ring-box 1)
- NFE2L2 (NFE2 like bZIP transcription factor 2)
- CUL3 (cullin 3)
- ORC1 (origin recognition complex subunit 1)
- FBXW7 (F-box and WD repeat domain containing 7)
- ELOB (elongin B)
- GLMN (glomulin)
